Organism: Homo sapiens
Source: Enrichr library Allen Brain Atlas 10x scRNA 2021
Set type: marker genes of a cell type
Resource: https://portal.brain-map.org/

Up-regulated or higher (12):
- KCTD13 (potassium channel tetramerization domain containing 13)
- WNK3 (WNK lysine deficient protein kinase 3)
- MMADHC (metabolism of cobalamin associated D)
- EGF (epidermal growth factor)
- ANKRD20A11P (ankyrin repeat domain 20 family member A11, pseudogene)
- IGSF3 (immunoglobulin superfamily member 3)
- LOC101929231
- VWDE (von Willebrand factor D and EGF domains)
- LOC105377134 (uncharacterized LOC105377134)
- METAP1D (methionyl aminopeptidase type 1D, mitochondrial)
- N4BP2 (NEDD4 binding protein 2)
- DACH2 (dachshund family transcription factor 2)

Down-regulated or lower (85):
- ZFYVE9 (zinc finger FYVE-type containing 9)
- SPCS1 (signal peptidase complex subunit 1)
- FSTL5 (follistatin like 5)
- IPO7 (importin 7)
- PPP1R13B (protein phosphatase 1 regulatory subunit 13B)
- VDAC2 (voltage dependent anion channel 2)
- CALM3 (calmodulin 3)
- GRIA3 (glutamate ionotropic receptor AMPA type subunit 3)
- LOC440040
- TENT2 (terminal nucleotidyltransferase 2)
- RPL30 (ribosomal protein L30)
- CTTNBP2 (cortactin binding protein 2)
- MICAL2 (microtubule associated monooxygenase, calponin and LIM domain containing 2)
- RGS4 (regulator of G protein signaling 4)
- CSMD2 (CUB and Sushi multiple domains 2)
- BSDC1 (BSD domain containing 1)
- THY1 (Thy-1 cell surface antigen)
- BICDL1 (BICD family like cargo adaptor 1)
- RPL7 (ribosomal protein L7)
- TNR (tenascin R)
- FRAS1 (Fraser extracellular matrix complex subunit 1)
- CLVS2 (clavesin 2)
- CAP2 (cyclase associated actin cytoskeleton regulatory protein 2)
- BTF3L4 (basic transcription factor 3 like 4)
- CCT8 (chaperonin containing TCP1 subunit 8)
- MAST1 (microtubule associated serine/threonine kinase 1)
- BCL11A (BCL11 transcription factor A)
- ARGLU1 (arginine and glutamate rich 1)
- KCNQ5 (potassium voltage-gated channel subfamily Q member 5)
- ELAVL2 (ELAV like RNA binding protein 2)
- SCAMP5 (secretory carrier membrane protein 5)
- ASIC2 (acid sensing ion channel subunit 2)
- YARS2 (tyrosyl-tRNA synthetase 2)
- PALS2 (protein associated with LIN7 2, MAGUK p55 family member)
- RPS24 (ribosomal protein S24)
- EVL (Enah/Vasp-like)
- OSBPL10 (oxysterol binding protein like 10)
- EIF4G2 (eukaryotic translation initiation factor 4 gamma 2)
- SYBU (syntabulin)
- SLC26A3 (solute carrier family 26 member 3)
- CAMK1D (calcium/calmodulin dependent protein kinase ID)
- KCNJ6 (potassium inwardly rectifying channel subfamily J member 6)
- AOPEP (aminopeptidase O (putative))
- SYP (synaptophysin)
- GUCY1A2 (guanylate cyclase 1 soluble subunit alpha 2)
- KLHDC2 (kelch domain containing 2)
- APBA2 (amyloid beta precursor protein binding family A member 2)
- FRRS1L (ferric chelate reductase 1 like)
- NDRG4 (NDRG family member 4)
- RAPGEF5 (Rap guanine nucleotide exchange factor 5)
- ZSWIM6 (zinc finger SWIM-type containing 6)
- CNTNAP5 (contactin associated protein family member 5)
- SLCO3A1 (solute carrier organic anion transporter family member 3A1)
- PPM1B (protein phosphatase, Mg2+/Mn2+ dependent 1B)
- ELMOD1 (ELMO domain containing 1)
- NLGN2 (neuroligin 2)
- MATCAP1 (microtubule associated tyrosine carboxypeptidase 1)
- VSNL1 (visinin like 1)
- TBC1D4 (TBC1 domain family member 4)
- CBX6 (chromobox 6)
- MIR124-2HG (MIR124-2 host gene)
- CKB (creatine kinase B)
- RPL19 (ribosomal protein L19)
- SRRM3 (serine/arginine repetitive matrix 3)
- MALAT1 (metastasis associated lung adenocarcinoma transcript 1)
- FMN1 (formin 1)
- SESTD1 (SEC14 and spectrin domain containing 1)
- B3GALT1 (beta-1,3-galactosyltransferase 1)
- RGS7BP (regulator of G protein signaling 7 binding protein)
- TSPAN5 (tetraspanin 5)
- LMBR1 (limb development membrane protein 1)
- NFASC (neurofascin)
- SLC8A1 (solute carrier family 8 member A1)
- UCHL1 (ubiquitin C-terminal hydrolase L1)
- RIMBP2 (RIMS binding protein 2)
- CASC3 (CASC3 exon junction complex subunit)
- TMF1 (TATA element modulatory factor 1)
- IFT20 (intraflagellar transport 20)
- ZMAT4 (zinc finger matrin-type 4)
- PDE1A (phosphodiesterase 1A)
- SLC35F3 (solute carrier family 35 member F3)
- SLC24A2 (solute carrier family 24 member 2)
- SULT4A1 (sulfotransferase family 4A member 1)
- SH3KBP1 (SH3 domain containing kinase binding protein 1)
- BBS7 (Bardet-Biedl syndrome 7)

Gene set: Human Inh L1-5 VIP PHLDB3
